# thymic T cell selection

Organism: Homo sapiens
Source: miEAA, miRPathDB GO Biological process mature

microRNAs (1):
hsa-miR-133b
